HEC108
Homo sapiens, Harmonizome dataset CCLE Cell Line Gene Mutation Profiles

cell line derived from endometrium (Cancer Cell Line Encyclopedia)

Set type: cell line
Association: gene-cell line associations by mutation of gene in cell line
Measurement: gene mutation by hybrid capture sequencing

Genes (841):
CDC42BPG, TLR3, BCL6, ANKK1, LRP1B, YWHAH, CREB3L2, LRRK2, RIOK2, EPHA1, CDKL2, CDKN2A, AFF3, TNFAIP3, SIK3, GRK4, PLK2, APAF1, MYC, NF1, EPHA6, DVL1, HNRNPH1, HMGA2, NLRP3,
GLI1, CDK12, TRIB3, SRPK1, COQ8B, ACACB, MARK3, NIM1K, DRD2, GRIN2A, SPEG, TRIM37, GATA2, ZFYVE9, PALB2, PBX1, CAMK2G, SOX2, TOX3, PI4KA, PAXIP1, MAPK12, MAP3K14, PTPN11, TAOK2,
PKN2, GNAS, IKZF1, USP6, ULK2, RIPK4, GHR, LRRC2, YAP1, SERPINB1, PMS1, DYRK4, MMP9, URB2, MECOM, FGF20, CAD, EPHA5, SIRT1, PRKCH, SEPTIN9, PIP4K2A, FGFR2, MAPKAPK3, TBCK,
ABCA3, CASP6, TP63, TTN, CEP43, STK38, ELK1, RHOA, IL1R1, TLX1, TCF21, TESK2, TPO, MYH10, MAP3K12, MAP3K19, ADAMTS18, PRKDC, ATM, ADCK2, SPEN, PRKCI, MMP1, NEK8, KPNA5,
PHIP, MAP3K13, ERCC3, CBL, KAT7, PIK3R4, SCD5, EML4, PARP9, TLR9, CSMD3, PLCG1, PRAME, CHEK1, CSNK1A1L, ELAVL1, VEGFC, RARG, ELN, VAV1, HORMAD1, CHD9, PER1, EPHB1, PLAG1,
CDK10, RBL2, MAP4K1, IL1B, LDLR, FLNC, JAK2, BTK, PRKCZ, TLR4, DIP2C, CNTRL, AKT3, ALPK3, TPR, EGFR, CDC73, NCOA4, PXDN, FNBP1, JAG1, OR4E2, STK4, EDN1, CIC,
IKBKB, CDC42BPA, ACVR1, PMS2, RPS6KC1, RHPN2, BLM, RGS22, PTPRC, DBF4, EIF4EBP1, EHBP1, ROBO1, PIK3C2B, FMN2, WAS, TNK1, NOS2, CCDC170, BRD3, RPL22, BAP1, MAP3K8, CDK11B, STK17B,
ATF1, MSH6, MPL, EPHA4, COL3A1, SLC29A1, TYK2, CTSS, KCTD14, DLL4, ADAM32, GMPS, NF2, ITK, DDR1, MMP2, SYK, CHD1, CDK19, SEPTIN5, TAOK3, SRPK2, SMAD4, BCL9, TGFBR2,
ITGB8, TNFRSF13B, TGS1, CAMKV, PMAIP1, ADAMTSL3, MLLT10, CASP8, MAML3, CLTCL1, TIAM1, ADAM28, BCL3, NFKBIA, CHN1, CDKN1A, LMTK3, MEF2A, FBN1, BMF, ADGRB3, TNN, FZD1, NCAM1, AKAP6,
PLK4, TMEM123, MRTFA, NEK3, STAT1, TET1, LIMK2, CYP3A4, PLK3, SPP1, TOP1, HOXD13, NUMA1, BRCA2, PDGFRA, PRKG1, SDHD, RECQL4, ACVRL1, VCPIP1, LIFR, TRIP13, EPHB4, CIITA, ADAM17,
TNNI3K, EP300, SULF1, INSRR, NFKB2, BRAF, PRKACB, RIOK3, TOP2A, BIRC6, CDK15, CREBBP, RPS6KA1, DDR2, KDR, EDNRA, HDLBP, ACVR1B, COL14A1, MAP4K3, ERN1, MARK4, TRPM8, RPS6KB2, SCYL3,
GRK3, UBR5, MMP8, RUNX1T1, CLTC, PLCG2, PRKCD, UBE3B, PDK4, CD79A, FLI1, GRK2, TIE1, ECM1, WNK4, AKAP12, PPP3CA, PRDM16, FANCI, LMNB1, DUSP6, IRF4, GRK6, HERC2, ROBO2,
ATP11A, RSKR, RAD50, MET, ABL1, RPGRIP1, AURKB, ACVR2A, JARID2, AMHR2, RARA, PML, CAMK4, HDAC4, CASP9, EIF4A2, NUP98, OMD, RGL1, NIPBL, STIL, IRAK4, DTX1, MYH1, PDGFRB,
NUP214, MAP3K7, CNTN6, STARD3, NUP133, PIP5K1B, MYLK, NIN, TLK2, NRK, BMPR2, TBX18, NCOA1, IKZF3, CDC7, TRAF2, STK31, DGKB, MDM4, FOXP1, RASA1, TRPS1, MTOR, PSIP1, LRRK1,
CYP27B1, APC, INHBA, UNC13C, GAS7, CPNE5, SLC22A3, RASGRF2, GRB7, EPHB6, HSP90B1, HOXA11, AURKC, SULF2, EPHA8, MAP3K2, ZNF423, PICALM, MAP2K6, TOPBP1, NSD1, WIF1, APBB1IP, NR1H2, BMPR1B,
SCARA5, TBK1, HBD, ING1, KLK7, KCNH2, PDK1, RNASEL, CAMKK1, RANBP17, STRN4, NFKB1, RCBTB2, FOXO3, MAP3K20, FGR, PKHD1, SGK2, ARHGEF10, SOCS3, NEDD9, NOTCH1, EPHA3, GLG1, RAG1,
TOX, ARAF, CHRNA3, ILK, THRAP3, PRCC, NLRP1, NR1H3, TENM1, SORL1, GAK, BMPR1A, BCL11A, BRCA1, SACS, EXT1, ERBB4, ALS2, RIF1, ZNF217, CATSPERB, MCM4, KNL1, TGFB3, MAX,
PAX3, CUBN, OXSR1, CTBP2, PTK2, PRKACA, MAP3K3, CAMK2B, FANCL, MLH1, DAXX, RB1, KAT6B, EEF1D, CDKL5, PCM1, MAPK10, SRC, RGL2, RABEP1, FGFR4, TRIM42, MCF2, PTK7, MALT1,
NEK10, PTPRU, CARS1, TEC, MYH11, UBE2O, SS18, FLT1, MAP3K6, CD44, HMGA1, CTNNB1, LTBP3, EPHA7, PGR, ZNF608, LMNA, NOTCH4, EPHA2, FLT3, LATS2, CXCL12, EIF2AK3, ADAM22, FOXO1,
PKN1, EIF3A, MINK1, GUCY2D, TSSK3, TRIB2, ZNF521, PRKCG, TNFRSF11B, CLK3, MNX1, PAX5, CARD10, FLNA, PIP5K1A, LAMA1, NUTM1, MUSK, DMPK, INSR, NTRK3, STAT5A, HIPK2, TFR2, DLL1,
PPARG, TET2, FANCM, NAV3, TEX14, DNAH8, NCOA3, CAMK1D, HGF, STK32C, MGA, PKMYT1, RICTOR, NUP153, SOX10, STAG3, ULK4, HDAC1, PIK3C2G, CCNG1, PAK3, MDM2, DYRK1B, HNF1A, PSEN2,
ADAMTS2, PPM1E, BTG1, DYRK1A, PATZ1, CXCR1, UNC79, NYNRIN, LGR5, EIF4G1, PEAK1, FLNB, HDAC2, GRK1, FGFR1, CRYBG1, PRKD1, HMMR, GNRH1, CLP1, KALRN, ACVR1C, CD40, ROCK1, ASTN1,
WNK1, RPS6KL1, BLNK, PRKCE, PIP4K2C, AXIN1, CDK16, TP73, RPS6KA5, ITGAV, RIOK1, MAML1, BLK, FRK, RALA, GRK7, OBSCN, HDAC6, LMNB2, NOTCH2, BRSK1, KSR1, TTK, ADAM10, MCM3AP,
SBK1, ACACA, HIF1A, RIPK2, DAPK1, MAP4K4, GCNT2, NPR1, NFIA, CASTOR3P, RFC4, CARD11, ASPH, SIK2, DST, ADGRG4, ETV1, MED13L, FBXW7, CDKN2C, YES1, LYL1, IRAK3, AURKA, HECW1,
LAMP1, TP53BP1, ARHGAP26, PCDH15, ROCK2, MRE11, SPTAN1, PHKG2, MAPK3, GRIA3, BCL2A1, ABCC3, CCND1, ADAMTS20, LRRC7, MAP3K4, ARID1A, RBL1, ADAM18, MOK, IL1R2, PAK2, CSNK1G2, CTLA4, IRS1,
TBX22, ZBTB16, DPYD, N4BP2, PIP4K2B, CYP1A2, LRGUK, PPARA, EPHB3, POMK, PDE4DIP, PAPPA, EIF4B, ZNF384, MAPKAPK2, CYFIP1, SHC1, IGF1R, SS18L1, TAF1L, CCR5, RARB, COL1A1, CASP4, CARD9,
PAX7, TG, PCSK7, TCF12, STAT3, NACA, CAMKK2, KDM6A, GRAMD1B, SLK, FBN2, WHR1, SERPINB4, NOVA1, NUAK2, ZMYM2, SETDB1, RPS6KA2, KLK3, LCK, PRP4K, NEDD8, FN1, TNRC6B, RPS6,
ABI1, STK24, SMAD2, CHD8, PREX2, NEK1, FBLN5, SMARCA4, JAG2, RASGRF1, STRADB, ITPR2, ITGB1, STAC2, TYRO3, PTPRD, RAP1GDS1, PLAT, IDH1, PIK3C2A, TGFB1, MSH5, KMT2C, BTRC, CHL1,
BRIP1, MAP3K1, SH3GL1, AR, ITGB4, TEK, BRSK2, TSSK2, SNRK, IRS2, NCAPD3, ALPK1, HLF, PRKD3, CCNA2, CYLD, PIKFYVE, ATRX, HIPK1, PAK5, MAST2, CDH1, ZNF331, EPS15, RPN1,
TFPT, MN1, TPH1, TGFB2, PPARD, TLN1, SRPK3, COL18A1, RNF130, NPAT, BRD2, WDHD1, AFDN, MYO3A, CDK8, PTEN, RPS6KA6, PHOX2B, EIF2AK4, XPO4, AGAP2-AS1, EGF, STK10, PKN3, TRRAP,
NPRL2, TCF3, TXK, HAPLN1, ARNT, RALGDS, TRAF6, STAT5B, BICRA, KDM5A, ATR, TP53, MSH2, LRP2, ERCC4, ETV4, INPP5D, DLC1, HIPK3, AAK1, CYP2B6, MSH3, MASTL, PIK3CB, TSC2,
PPARGC1A, CNTN5, TRIP11, NEXMIF, ZAP70, TNIK, NSD2, MAPKBP1, MTMR11, CASP2, LZTR1, IRAK2, LSP1, PPP3R2, MLLT6, ESR2, ITPR1, PDCD11, XPC, BAG6, VDR, ARFGEF1, ATP8B1, NEK11, ABCC4,
JAK3, KTN1, PIK3CG, RPTOR, TPM3, CTBP1, EPHB2, CIT, PRKCA, TRIO, MCL1, ATP10A, KAT6A, GUCY2C, NLRP6, KMT2A, RIMS2, PORCN, MAML2, WRN, SMG1, ANAPC5, SIK1, RAPGEF2, ROS1,
MAST4, IFNB1, PIK3R1, COQ8A, VPS13B, TRPM6, MYLK4, POU5F1, SNX19, ARHGAP29, STK25, ACSL6, CDC25A, CACNB2, CXCL9, JAK1
